GO term: tRNA N1-guanine methylation
Species: Escherichia coli K-12
Database: Gene Ontology annotations
Description: The process whereby a guanine in tRNA is methylated at position N1 of the guanine.
Identifier: GO:0002939
Parent terms: is a tRNA methylation
Aspect: biological process
Evidence codes: IBA biological aspect of ancestor; IDA direct assay

Genes annotated directly (1):
- trmD (tRNA m(1)G37 methyltransferase): acts upstream of or within, IDA PMID:6337136 | involved in, IBA
